regulation of synaptic assembly at neuromuscular junction
Gallus gallus, Gene Ontology annotations

Any process that modulates the frequency, rate or extent of synaptic assembly at neuromuscular junctions.

Identifier: GO:0008582
Parent terms: is a regulation of developmental growth; is a regulation of synapse assembly; is a regulation of neuromuscular junction development
Regulates: regulates synaptic assembly at neuromuscular junction
Child terms with annotated genes: positive regulation of synaptic assembly at neuromuscular junction (1)
Aspect: biological process
Evidence codes: IBA biological aspect of ancestor; ISS sequence or structural similarity

Genes annotated directly (4):
- PDZD11 (PDZ domain containing 11): involved in, IBA
- MYCBP2 (MYC binding protein 2, E3 ubiquitin protein ligase): involved in, IBA
- LIN7C (lin-7 homolog C, crumbs cell polarity complex component): involved in, IBA
- MUSK (muscle associated receptor tyrosine kinase): involved in, ISS

Further genes annotated to more specific terms (1):
AGRN
